Set: neuron projection extension
Species: Homo sapiens
Database: Harmonizome dataset GO Biological Process Annotations 2015
Description: Long distance growth of a single neuron projection involved in cellular development. A neuron projection is a prolongation or process extending from a nerve cell, e.g. an axon or dendrite. (Gene Ontology, GO_1990138)
Link: http://amigo.geneontology.org/amigo/term/GO:1990138
Set type: biological process

Genes (36):
- AURKA (aurora kinase A)
- BDNF (brain derived neurotrophic factor)
- CDK5 (cyclin dependent kinase 5)
- CDKL3 (cyclin dependent kinase like 3)
- CYFIP1 (cytoplasmic FMR1 interacting protein 1)
- DCLK1 (doublecortin like kinase 1)
- DCX (doublecortin)
- DVL1 (dishevelled segment polarity protein 1)
- EMX1 (empty spiracles homeobox 1)
- IQGAP1 (IQ motif containing GTPase activating protein 1)
- ITGB1 (integrin subunit beta 1)
- LAMB2 (laminin subunit beta 2)
- LHX2 (LIM homeobox 2)
- MAP1B (microtubule associated protein 1B)
- MAPT (microtubule associated protein tau)
- NDEL1 (nudE neurodevelopment protein 1 like 1)
- NDN (necdin, MAGE family member)
- NLGN3 (neuroligin 3)
- NRP1 (neuropilin 1)
- NRP2 (neuropilin 2)
- POU4F2 (POU class 4 homeobox 2)
- POU4F3 (POU class 4 homeobox 3)
- PPP3CB (protein phosphatase 3 catalytic subunit beta)
- PRKCZ (protein kinase C zeta)
- RAPH1 (Ras association (RalGDS/AF-6) and pleckstrin homology domains 1)
- SEMA3A (semaphorin 3A)
- SEMA3F (semaphorin 3F)
- SEMA7A (semaphorin 7A (JohnMiltonHagen blood group))
- SLC9A6 (solute carrier family 9 member A6)
- SLIT1 (slit guidance ligand 1)
- SLIT2 (slit guidance ligand 2)
- SLIT3 (slit guidance ligand 3)
- ULK1 (unc-51 like autophagy activating kinase 1)
- ULK2 (unc-51 like autophagy activating kinase 2)
- USP9X (ubiquitin specific peptidase 9 X-linked)
- VCL (vinculin)
